# HQP1351

Organism: Homo sapiens
Source: Probes & Drugs

Targets (9):
- ABL1 (ABL proto-oncogene 1, non-receptor tyrosine kinase): inhibitor; biochemical pActivity 9.48; cellular pActivity 9.47
- BCR (BCR activator of RhoGEF and GTPase): inhibitor; drug target
- CYP2C19 (cytochrome P450 family 2 subfamily C member 19): biochemical pActivity 6.0
- CYP2C9 (cytochrome P450 family 2 subfamily C member 9): biochemical pActivity 6.96
- FGFR1 (fibroblast growth factor receptor 1): biochemical pActivity 8.38
- FLT3 (fms related receptor tyrosine kinase 3): biochemical pActivity 8.88
- HDAC6 (histone deacetylase 6): biochemical pActivity 5.68
- LRRK2 (leucine rich repeat kinase 2): biochemical pActivity 7.44
- PDGFRA (platelet derived growth factor receptor alpha): biochemical pActivity 8.68
